# hindlimb digit 5 phalanx

Organism: Mus musculus
Source: Alliance of Genome Resources curated wild-type expression
Aspect: anatomical structure

Genes expressed here (115):
- Abtb2 (ankyrin repeat and BTB domain containing 2): (TS23, RNA in situ) PMID:21267068
- Acot6 (acyl-CoA thioesterase 6): (TS23, RNA in situ) PMID:21267068
- Bmp3 (bone morphogenetic protein 3): (TS23, RNA in situ) PMID:21267068
- Btbd3 (BTB domain containing 3): (TS23, RNA in situ) PMID:21267068
- Caly (calcyon neuron-specific vesicular protein): (TS23, RNA in situ) PMID:21267068
- Camkv (CaM kinase-like vesicle-associated): (TS23, RNA in situ) PMID:21267068
- Ccn2 (cellular communication network factor 2): (TS23, RNA in situ) PMID:21267068
- Cebpz (CCAAT/enhancer binding protein zeta): (TS23, RNA in situ) PMID:21267068
- Chad (chondroadherin): (TS23, RNA in situ) PMID:21267068
- Clcn2 (chloride channel, voltage-sensitive 2): (TS23, RNA in situ) PMID:21267068
- Cmtm5 (CKLF-like MARVEL transmembrane domain containing 5): (TS23, RNA in situ) PMID:21267068
- Col27a1 (collagen, type XXVII, alpha 1): (TS23, RNA in situ) PMID:21267068
- Col2a1 (collagen, type II, alpha 1): (TS23, RNA in situ) PMID:21267068
- Col4a6 (collagen, type IV, alpha 6): (TS23, RNA in situ) PMID:21267068
- Col9a1 (collagen, type IX, alpha 1): (TS23, RNA in situ) PMID:21267068
- Creb5 (cAMP responsive element binding protein 5): (TS23, RNA in situ) PMID:21267068
- Crispld1 (cysteine-rich secretory protein LCCL domain containing 1): (TS23, RNA in situ) PMID:21267068
- Cspg4 (chondroitin sulfate proteoglycan 4): (TS23, RNA in situ) PMID:21267068
- Cthrc1 (collagen triple helix repeat containing 1): (TS23, RNA in situ) PMID:21267068
- Cytl1 (cytokine-like 1): (TS23, RNA in situ) PMID:21267068
- Daam2 (dishevelled associated activator of morphogenesis 2): (TS23, RNA in situ) PMID:21267068
- Dbx2 (developing brain homeobox 2): (TS23, RNA in situ) PMID:21267068
- Disp1 (dispatched RND transporter family member 1): (TS23, RNA in situ) PMID:21267068
- Efnb1 (ephrin B1): (TS23, RNA in situ) PMID:21267068
- Egfr (epidermal growth factor receptor): (TS23, RNA in situ) PMID:21267068
- Eme1 (essential meiotic structure-specific endonuclease 1): (TS23, RNA in situ) PMID:21267068
- Emp3 (epithelial membrane protein 3): (TS23, RNA in situ) PMID:21267068
- Emx2 (empty spiracles homeobox 2): (TS23, RNA in situ) PMID:21267068
- Enpp2 (ectonucleotide pyrophosphatase/phosphodiesterase 2): (TS23, RNA in situ) PMID:21267068
- Epha7 (Eph receptor A7): (TS23, RNA in situ) PMID:21267068
- Erg (ETS transcription factor): (TS23, RNA in situ) PMID:21267068
- Esx1 (extraembryonic, spermatogenesis, homeobox 1): (TS23, RNA in situ) PMID:21267068
- Fat3 (FAT atypical cadherin 3): (TS23, RNA in situ) PMID:21267068
- Fbln2 (fibulin 2): (TS23, RNA in situ) PMID:21267068
- Fgfrl1 (fibroblast growth factor receptor-like 1): (TS23, RNA in situ) PMID:21267068
- Fibin (fin bud initiation factor homolog (zebrafish)): (TS23, RNA in situ) PMID:21267068
- Fkbp9 (FK506 binding protein 9): (TS23, RNA in situ) PMID:21267068
- Flnb (filamin, beta): (TS23, RNA in situ) PMID:21267068
- Fmod (fibromodulin): (TS23, RNA in situ) PMID:21267068
- Foxc2 (forkhead box C2): (TS23, RNA in situ) PMID:21267068
- Foxp2 (forkhead box P2): (TS23, RNA in situ) PMID:21267068
- Foxq1 (forkhead box Q1): (TS23, RNA in situ) PMID:21267068
- Fry (FRY microtubule binding protein): (TS23, RNA in situ) PMID:21267068
- Gale (galactose-4-epimerase, UDP): (TS23, RNA in situ) PMID:21267068
- Gli1 (GLI-Kruppel family member GLI1): (TS23, RNA in situ) PMID:21267068
- Gli3 (GLI-Kruppel family member GLI3): (TS23, RNA in situ) PMID:21267068
- Gm5648 (predicted pseudogene 5648): (TS23, RNA in situ) PMID:21267068
- Grin2a (glutamate receptor, ionotropic, NMDA2A (epsilon 1)): (TS23, RNA in situ) PMID:21267068
- Grin3a (glutamate receptor ionotropic, NMDA3A): (TS23, RNA in situ) PMID:21267068
- Hand2 (heart and neural crest derivatives expressed 2): (TS23, RNA in situ) PMID:21267068
- Hes1 (hes family bHLH transcription factor 1): (TS23, RNA in situ) PMID:21267068
- Hmga2 (high mobility group AT-hook 2): (TS23, RNA in situ) PMID:21267068
- Hoxa13 (homeobox A13): (TS23, RNA in situ) PMID:21267068
- Hs6st2 (heparan sulfate 6-O-sulfotransferase 2): (TS23, RNA in situ) PMID:21267068
- Hsd17b4 (hydroxysteroid (17-beta) dehydrogenase 4): (TS23, RNA in situ) PMID:21267068
- Ier5l (immediate early response 5-like): (TS23, RNA in situ) PMID:21267068
- Ihh (Indian hedgehog): (TS23, RNA in situ) PMID:21267068
- Irx1 (Iroquois homeobox 1): (TS23, RNA in situ) PMID:21267068
- Ism1 (isthmin 1, angiogenesis inhibitor): (TS23, RNA in situ) PMID:21267068
- Itgb8 (integrin beta 8): (TS23, RNA in situ) PMID:21267068
- Itpr3 (inositol 1,4,5-triphosphate receptor 3): (TS23, RNA in situ) PMID:21267068
- Jdp2 (Jun dimerization protein 2): (TS23, RNA in situ) PMID:21267068
- Jun (Jun proto-oncogene, AP-1 transcription factor subunit): (TS23, RNA in situ) PMID:21267068
- Kcnmb4 (potassium large conductance calcium-activated channel, subfamily M, beta member 4): (TS23, RNA in situ) PMID:21267068
- Lpar4 (lysophosphatidic acid receptor 4): (TS23, RNA in situ) PMID:21267068
- Matn3 (matrilin 3): (TS23, RNA in situ) PMID:21267068
- Mia (MIA SH3 domain containing): (TS23, RNA in situ) PMID:21267068
- Mir292 (microRNA 292): (TS23, RNA in situ) PMID:21267068
- Mir34b (microRNA 34b): (TS23, RNA in situ) PMID:21267068
- Mir770 (microRNA 770): (TS23, RNA in situ) PMID:21267068
- Mycl (Mycl proto-oncogene, bHLH transcription factor): (TS23, RNA in situ) PMID:21267068
- Nans (N-acetylneuraminic acid synthase (sialic acid synthase)): (TS23, RNA in situ) PMID:21267068
- Ncmap (noncompact myelin associated protein): (TS23, RNA in situ) PMID:21267068
- Ndrg2 (N-myc downstream regulated gene 2): (TS23, RNA in situ) PMID:21267068
- Nog (noggin): (TS23, RNA in situ) PMID:21267068
- Osr1 (odd-skipped related transcription factor 1): (TS23, RNA in situ) PMID:21267068
- Pamr1 (peptidase domain containing associated with muscle regeneration 1): (TS23, RNA in situ) PMID:21267068
- Pcdh11x (protocadherin 11 X-linked): (TS23, RNA in situ) PMID:21267068
- Peli2 (pellino 2): (TS23, RNA in situ) PMID:21267068
- Plcg2 (phospholipase C, gamma 2): (TS23, RNA in situ) PMID:21267068
- Prickle1 (prickle planar cell polarity protein 1): (TS23, RNA in situ) PMID:21267068
- Ptch1 (patched 1): (TS23, RNA in situ) PMID:21267068
- Pth1r (parathyroid hormone 1 receptor): (TS23, RNA in situ) PMID:21267068
- Robo1 (roundabout guidance receptor 1): (TS23, RNA in situ) PMID:21267068
- Runx1 (runt related transcription factor 1): (TS23, RNA in situ) PMID:21267068
- Runx2 (runt related transcription factor 2): (TS23, RNA in situ) PMID:21267068
- Runx3 (runt related transcription factor 3): (TS23, RNA in situ) PMID:21267068
- Scrg1 (scrapie responsive gene 1): (TS23, RNA in situ) PMID:21267068
- Scx (scleraxis scleraxis bHLH transcription factor): (TS23, RNA in situ) PMID:21267068
- Serinc5 (serine incorporator 5): (TS23, RNA in situ) PMID:21267068
- Serpine2 (serine (or cysteine) peptidase inhibitor, clade E, member 2): (TS23, RNA in situ) PMID:21267068
- Slc27a1 (solute carrier family 27 (fatty acid transporter), member 1): (TS23, RNA in situ) PMID:21267068
- Slc29a1 (solute carrier family 29 (nucleoside transporters), member 1): (TS23, RNA in situ) PMID:21267068
- Slc35e3 (solute carrier family 35, member E3): (TS23, RNA in situ) PMID:21267068
- Slc38a2 (solute carrier family 38, member 2): (TS23, RNA in situ) PMID:21267068
- Slc44a1 (solute carrier family 44, member 1): (TS23, RNA in situ) PMID:21267068
- Slc7a3 (solute carrier family 7 (cationic amino acid transporter, y+ system), member 3): (TS23, RNA in situ) PMID:21267068
- Smoc1 (SPARC related modular calcium binding 1): (TS23, RNA in situ) PMID:21267068
- Sorbs2 (sorbin and SH3 domain containing 2): (TS23, RNA in situ) PMID:21267068
- Sox4 (SRY (sex determining region Y)-box 4): (TS23, RNA in situ) PMID:21267068
- Stard3nl (STARD3 N-terminal like): (TS23, RNA in situ) PMID:21267068
- Stat3 (signal transducer and activator of transcription 3): (TS23, RNA in situ) PMID:21267068
- Supt16 (SPT16, facilitates chromatin remodeling subunit): (TS23, RNA in situ) PMID:21267068
- Tcam1 (testicular cell adhesion molecule 1): (TS23, RNA in situ) PMID:21267068
- Tcf7l2 (transcription factor 7 like 2, T cell specific, HMG box): (TS23, RNA in situ) PMID:21267068
- Tgfbi (transforming growth factor, beta induced): (TS23, RNA in situ) PMID:21267068
- Tle2 (transducin-like enhancer of split 2): (TS23, RNA in situ) PMID:21267068
- Tmem50b (transmembrane protein 50B): (TS23, RNA in situ) PMID:21267068
- Tnmd (tenomodulin): (TS23, RNA in situ) PMID:21267068
- Tox (thymocyte selection-associated high mobility group box): (TS23, RNA in situ) PMID:21267068
- Trmt10c (tRNA methyltransferase 10C, mitochondrial RNase P subunit): (TS23, RNA in situ) PMID:21267068
- Uhrf1 (ubiquitin-like, containing PHD and RING finger domains, 1): (TS23, RNA in situ) PMID:21267068
- Wwp2 (WW domain containing E3 ubiquitin protein ligase 2): (TS23, RNA in situ) PMID:21267068
- Zc3h7a (zinc finger CCCH type containing 7 A): (TS23, RNA in situ) PMID:21267068
- Zfp469 (zinc finger protein 469): (TS23, RNA in situ) PMID:21267068

Identifier: EMAPA:19132
Parent terms: is a hindlimb phalanx; part of hindlimb digit 5
